phosphotransferase activity, nitrogenous group as acceptor
Canis lupus familiaris, Gene Ontology annotations

Catalysis of the transfer of a phosphorus-containing group from one compound (donor) to a nitrogenous group (acceptor).

Identifier: GO:0016775
Parent terms: is a transferase activity, transferring phosphorus-containing groups
Child terms with annotated genes: creatine kinase activity (7); protein histidine kinase activity (8)
Aspect: molecular function
Evidence codes: IEA electronic annotation

Genes annotated directly: enables, IEA (7):
- A0A8I3MET3
- A0A8I3NEC6
- CKM (creatine kinase, M-type)
- CKMT2 (creatine kinase, mitochondrial 2)
- LOC100686502 (creatine kinase B-type-like)
- LOC100855552 (creatine kinase B-type)
- LOC478277 (creatine kinase U-type, mitochondrial)

Further genes annotated to more specific terms (8):
NME2, LOC102151128, NME4, LOC483943, LOC102155863, NME6, LOC102156116, NME1
